Organism: Homo sapiens
Source: Enrichr library Rummagene signatures
Set type: gene sets mined from supplementary tables of open-access papers
Resource: https://rummagene.com/

Labelled up (213):
ABCC8 ABI3BP ACTB ADAR ADCY3 ADCY7 ANGPT1 AQP1 ATG10 BCR BGN BOC BST2 C3 CAPN6 CASD1 CASP7 CCL2 CCL7 CCN5 CD2 CDCA3 CDK5R1 CDON CEP112
CFB CLIP1 CMPK2 CNTNAP4 COL3A1 COL4A3 COL5A2 COL5A3 COL9A1 CP CPEB3 CRHR1 CSF1 CXCL10 CXCR5 DAPK2 DDX60 DKK3 DLC1 DMP1 DNAJC27 DNM3 DPF3 EBNA1BP2 EGF
EIF2AK2 ELK1 ELN ELOVL4 ENC1 FAS FBXW2 FCGR3A FCGR3B FES FJX1 FSTL1 GBP4 GBP7 GHR GRHL2 GSTM1 GSTM5 GTF3C6 HELZ2 HHAT HIPK2 HOXB5 HOXB7 HOXB8
HSD11B1 HSD11B2 IAPP IFI35 IFI44 IFIH1 IFIT1 IFIT1B IFIT2 IFIT3 IGFBP7 IHH IKBKB INHBB IRF1 IRF2 IRF7 IRF9 IRGM IRS1 ISG15 KALRN KCNA6 KCNMB2 KCTD12
KNG1 LGALS3BP LIFR LINC02210-CRHR1 LIPA LY75 LY75-CD302 MEPCE MEST MIGA2 MMD MOCS1 MRPL57 MX1 MX2 MYOC N4BP2L1 NACC2 NCK1 NECAB2 NEDD9 NEUROG3 NKX2-3 NMNAT1 NNMT
NUCLEOLIN NXNL2 OAS2 OGN OSGIN2 OSR1 OXA1L PARP12 PARP14 PARP3 PARP9 PATZ1 PCDHB15 PCDHB16 PDE7A PDGFRB PES1 PFDN5 PHLDB2 PLA2G2E PLEC PMEPA1 POU3F4 PPP1R10 PRELP
PRF1 PRSS23 PSMB10 PTHLH RBM43 RBMX RECK RESF1 RFXANK RIN2 RNF144B RSAD2 RTL6 RTP4 SAMHD1 SELENOP SENP1 SFXN2 SLC24A3 SLC9A8 SLFN12 SLFN12L SMG6 SOCS1 SOD2
SP100 SP110 STAT1 STEAP4 STK11IP SYCP3 TACR2 TAP2 THEMIS2 TLR2 TLR3 TMEM140 TMEM151B TMEM167A TMPO TOR1AIP1 TOR3A TP53INP1 TRAFD1 TRIB2 TRIM21 TRIM25 TRIM34 TRIM8 TSPAN33
TUBB4B TXNDC16 TXNIP UBA7 UBXN2B UROC1 USP18 USP25 USP41P VDAC1 ZBP1 ZNF503 ZNF672

Set: PMC7672319-mmc4.xlsx-ApoptosisMSigDB62 ORdeath-GRAESSMANN RESPONSE TO MC AND SERUM DEPRIVATION UP
Study: PMC7672319
